TRIP12
Homo sapiens, Harmonizome dataset Pathway Commons Protein-Protein Interactions

thyroid hormone receptor interactor 12.  (NCBI Entrez Gene Database, 9320)

Link: http://www.ncbi.nlm.nih.gov/gene/9320
Set type: interacting protein
Association: protein-protein associations from low-throughput or high-throughput protein-protein interaction data
Measurement: association by data aggregation

Genes (786):
CS EED HSPB1 RPS8 IQGAP1 DNAJB1 TF NELFB CDKN2AIP MCMBP FAT1 TAOK1 SMC4 MYBBP1A VASP PURA CAPZB GCN1 ATRX EIF3G SEPTIN9 LUC7L2 EXOC2 DCTN2 GOLGA2
HSP90B1 DIAPH1 CPNE3 YBX1 CCNT1 DDX5 KIF21A TBL2 PRPF19 CDC5L HIRA HIP1R NCOR2 SPRYD3 MAP2K3 POGZ EIF5B ACTR2 ALYREF RPS14 DYNC1H1 RPS19 DNAJB11 HNRNPA3 UBE2D1
GNL3 KDM1A RPLP0 VPS13D EHD4 NET1 KIF3A API5 NUMA1 TUBA3E SNRPD3 ARSB SMARCC1 BRCC3 ZNF326 RING1 UBL4A GMPS NFIC DEK DDX3X CDC23 MRE11 SRSF1 UBTF
DDX39B SERPINB4 BRIX1 CLSTN1 ORC2 GNL2 TRAP1 KPNB1 TTK EMD HSPA12A MCM5 XPO1 PAXIP1 BCL7C RNF168 SUGT1 S100A7 PHGDH DHX30 CDK12 CCT2 HACD3 DNM2 PRPF40A
PARP4 MORF4L2 DDX54 NCCRP1 RPL15 GSPT1 EIF4G1 NACC1 SRP72 HDAC1 CTTN PABPN1 OSBPL9 FTSJ3 SIPA1L1 PCF11 SND1 MAP2K7 RRP12 PIK3R4 STAU1 SYMPK USP19 THRAP3 RBBP4
GTF3C3 RANBP2 SNRNP70 HSPA1B EBNA1BP2 G3BP2 AHNAK NCOR1 MYH9 LACTB TSG101 PRPF8 SRSF2 ILK DDX21 KIF27 RUVBL1 RPL37A TUBGCP3 RPL27A PKN2 PARVA TUFM RPL7A MATR3
HNRNPR CPSF4 UNC45A RPS23 SMC2 LRWD1 SMARCAD1 TOP1 RPL10A PUM2 PSMC3 S100A8 INTS3 HNRNPM WAPL KEAP1 HNRNPK PBRM1 IK DNM1L DDX17 UBAP2L CDK9 DRG1 GTPBP4
LGALS7B SMCHD1 RPS2 RPS24 CDK3 SF3B3 ATF7IP MCM6 TCEAL2 COPB1 CAPRIN1 EIF4A3 TAF12 PRKAG1 SNUPN EXOC1 RPS9 RPL10 TFRC HNRNPA0 AFG2A XRCC6 NCAPD2 PARVB AP3B1
SIRT7 FASN U2AF1 LGALS4 HNRNPAB PLEC RPL18A RPL21 ZNF512B PSMC6 SRSF7 NOP56 RPL13A EXOC7 DDX1 ZNF638 RBBP7 UBA5 EXOC5 TP53 APBB1IP CSE1L ESR1 PLK1 ABCF3
SEC61A1 SNRNP200 RAD50 ACTB UBR5 SEC23B XPO6 NOP58 MYH14 PTBP1 RAD21 RTCB FUBP1 EIF3I KMT2D FARSA PSMD12 HNRNPUL1 POLR1B SPTAN1 POP1 USP39 RBM28 OSBPL10 KHDRBS1
PCMT1 RUVBL2 LRRC47 MYO6 HNRNPA1L2 DYNC1LI2 INTS13 AFG2B SNRPD1 PCBP2 COPS5 HELLS RPA1 DDX50 DOCK2 KIF4A TCP1 PAK4 DDX46 DKC1 EIF4B CAND1 EHD1 RPS6 BUB3
SEH1L RBM10 WDR5 RPL23A DHX8 UBC SFXN3 SART1 TRUB1 EPB41L5 INTS12 RPL36 CKAP5 HNRNPD NCAPG CPSF2 TCEAL4 PPP1CA ATP9A RANGAP1 YTHDF2 SF3B1 RPL28 CCDC6 ETV6
ATP5F1B RBM4 UCHL5 MIDEAS ABRAXAS2 PSMD1 PSMC4 HNRNPA1 PICALM NR2F2 AURKB ACTL6A BABAM1 ELAVL1 DDX19A CHD1L EIF4A1 SEPTIN7 RPS16 RBM17 MTA2 BABAM2 SMARCE1 FLNB CHD8
NCAPH EIF2S2 RPS25 PABPC1 PSMD3 CCT7 SRP19 SOX6 DNAJC13 USP11 DOCK1 RCOR1 DCAF4 ACIN1 RAE1 UBB ALKBH7 MYL6 SMARCD1 CDC16 FBXO38 NUF2 EWSR1 OLA1 RBBP5
RPL18 PSMD11 RPS6KB2 ZNF24 PUF60 CHD7 TUBB4B CPSF3 HLTF RPL11 HSP90AB1 RBM15 GSDME FUS SHOC2 NUP153 RPS12 BCLAF1 RPS15A RPL12 SMARCC2 ARCN1 GNB4 EXOC3 CCT3
NUP37 TUBB DDX27 RPS18 KIFBP NR2F6 DDX19B AMOT LARP1 ILF3 CAPZA1 FLNA RPA2 TIAL1 BRI3BP CDC27 SRSF5 ILF2 DDX3Y ACTN1 FIP1L1 COPS3 TMPO MCM4 DHX9
CELSR3 SCYL2 NIPBL HSP90AA1 DDX23 LIMS1 PAK1 MRPS9 GSN RPL22 LUC7L3 RPL7 GIGYF2 MAP2K2 LUZP2 DNMT1 TARDBP PSMC5 MYO1B GTF2I BTAF1 NUDC EXOSC10 RFC4 SPTBN1
YY1 DDX41 TECR VRK1 CAPNS1 INTS1 ATAD3A HSPD1 PRP4K ACTR1A PSMD2 DHX15 ETF1 GAPDH GTF3C2 ABCF1 PSMD13 RBM14 HDAC2 DBN1 SEC61A2 HCLS1 HSPA5 EP400 MPHOSPH9
SRSF3 DNAH2 EIF4G2 MBD3 EPS8L2 MDN1 ANXA7 UBE2N DNAJA1 PELP1 COPS6 DCTN1 TRIP13 TUBB1 CCT8 PWP1 SMC3 DIAPH3 AKAP1 FAM120A KTI12 BCAS2 TOP2A RSL1D1 YLPM1
RPS3A CPSF1 BZW1 RPS3 DDX39A MLH1 MYC SSX2IP RBM45 DEPDC7 CCNB1 NUP98 SRSF11 RPL4 EXOSC6 USP14 HBS1L ENAH POLR1C MVP VPS33B UTP3 NUP155 PSMC1 CLTC
NR2C2 NIBAN2 RACGAP1 CLP1 OXSR1 TCOF1 HSPA8 DDX18 RBM39 MYCBP2 POF1B FEN1 RPL29 U2AF2 TOX4 UPF2 CDC73 SUPV3L1 RPA3 SF3B4 USP7 RPS20 HNRNPH1 UBE2M PPP2R1B
CCT4 ORC3 ANAPC1 ADNP NOP2 CPSF7 WIZ UPF1 ARID1A SRP68 IVNS1ABP RPS4X SRP54 ARHGEF2 RPS13 PRPF6 LRRC40 PPM1G GNB2 PKP3 SNRNP40 POLD1 RPN1 WDR33 ANXA2
HNRNPU WDR18 H2AX ACTC1 ANLN BRD8 TOP2B EEFSEC POLR2A AURKA LMNA PSIP1 BZW2 RPL3 NAE1 RPL24 ARF5 DSP KCTD6 KPNA1 ZNF207 PARP1 RFC5 NSF MAD1L1
RPL14 HTATSF1 TRIM28 YBX3 SQSTM1 NUCLEOLIN SRPK2 EEF1A1 BUB1B PFKM CHERP SEC61B NONO RDX GEMIN4 TLN1 SF3B2 FERMT1 NMI GULP1 RPL13 SMAD9 SHROOM3 HSPA9 MYO15B
IPO7 IPO9 ARAP1 ATR VPS4A SNW1 MKI67 CRKL YTHDC2 EIF4G3 DECR1 NAT10 EIF3H EXOC4 ARHGEF1 DIDO1 DDX42 CCT5 HNRNPC MAGED2 RPL31 ARF4 RPL19 NDC80 AP1B1
TRADD DPF2 HDLBP POLE USP48 LDLRAP1 ATAD3B METTL13 SLC25A5 GNB1 IPO5 TUBA4A PRKDC RPSA EIF3L SUMO1 HSPA1L SMARCB1 BLM KIAA0930 RPL5 LYAR GATAD2A CNOT1 SEC31B
JUP EIF3E CHEK1 COPG2 DOCK7 CSTF3 PFKP CSK SMARCA5 GNA14 RPL8 HNRNPF CARNS1 MAPKAPK2 ROCK2 RPN2 SUPT16H RIOK1 RPL36AL RFC2 THOC1 NPM1 PDCD6IP PSMC2 ARFGEF2
COPG1 SFN MED4 LARP4 FBXO45 TAF9 NSUN5 STAG1 THEM6 NBN PLRG1 CHD3 RPS26 GTF3C1 U2SURP SNRPB2 GATAD2B RPL6 TUBGCP2 COPB2 SETX SF3A3 RBMX COPA TWF1
AQR SF3A1 RALY EIF2S3 EFTUD2 TUBG1 MSH6 SRSF6 CFTR THRB EIF2S1 GTSE1 FMR1 KPNA2 NELFCD MSH2 MYO1C RFC3 CUL1 TBL1XR1 ACTR3 MEPCE SMC1A VIM CCT6A
FANCI RPS6KA4 AP2M1 BAZ1A USP4 XRN2 DMAP1 SRRM2 THOC2 ATM PGAM5 TCEAL1 SFPQ RAD18 SYNCRIP SRRM1 WDR36 POLR1A NOLC1 PPIL4 HUWE1 KIF11 UBE2L3 MYL6B VCP
CHD4 CAPG FHOD1 RPL17 AKAP8 UBE2Q1 RIF1 MLKL CTNNA1 CDKN2A SMN2 EPPK1 OTUD1 POLR2E AIFM1 PPP2R1A GTF3C4 BUB1 KIF2C CDK1 GLYR1 RRP1B SRPK1 RNF2 XIAP
G3BP1 TUBB3 PDLIM7 PNN FYTTD1 MTDH MORF4L1 HNRNPA2B1 RPL36A SCML2 SMARCA2
